ETV4 (ETS variant transcription factor 4)
Homo sapiens, TFLink, small-scale evidence

Targets (85):
- AGTR1 (angiotensin II receptor type 1): electrophoretic mobility shift assay, inferred by curator [HTRI, TRED, TRRUST]; PMID 17202159, 29087512, 22900683, 8206588
- AGTR2 (angiotensin II receptor type 2): inferred by curator [TRED]; PMID 17202159
- AMD1 (adenosylmethionine decarboxylase 1): chromatin immunoprecipitation assay, inferred by curator [GTRD, ReMap, TRED]; PMID 29126285, 27924024, 17202159
- APOH (apolipoprotein H): chromatin immunoprecipitation assay, inferred by curator [GTRD, TRED]; PMID 27924024, 17202159
- BCHE (butyrylcholinesterase): inferred by curator [TRED]; PMID 17202159
- BDKRB1 (bradykinin receptor B1): inferred by curator [TRED, TRRUST]; PMID 17202159, 29087512, 10842322
- BRCA1 (BRCA1 DNA repair associated): chromatin immunoprecipitation assay, inferred by curator [GTRD, ReMap, TRED]; PMID 29126285, 27924024, 17202159
- BST1 (bone marrow stromal cell antigen 1): inferred by curator [TRED]; PMID 17202159
- BTK (Bruton tyrosine kinase): chromatin immunoprecipitation assay, inferred by curator [GTRD, ReMap, TRED]; PMID 29126285, 27924024, 17202159
- CCND2 (cyclin D2): inferred by curator [TRRUST]; PMID 29087512, 9339900
- CCND3 (cyclin D3): chromatin immunoprecipitation assay, inferred by curator [GTRD, ReMap, TRRUST]; PMID 29126285, 29087512, 17467662, 27924024
- CDC37 (cell division cycle 37, HSP90 cochaperone): inferred by curator [TRED]; PMID 17202159
- CETP (cholesteryl ester transfer protein): inferred by curator [TRED]; PMID 17202159
- CXCL8 (C-X-C motif chemokine ligand 8): chromatin immunoprecipitation assay, inferred by curator [GTRD, ReMap, TRED]; PMID 29126285, 27924024, 17202159
- DNAJA3 (DnaJ heat shock protein family (Hsp40) member A3): chromatin immunoprecipitation assay, inferred by curator [GTRD, ReMap, TRED]; PMID 29126285, 27924024, 17202159
- ECE1 (endothelin converting enzyme 1): chromatin immunoprecipitation assay, inferred by curator [GTRD, TRED]; PMID 27924024, 17202159
- EGLN1 (egl-9 family hypoxia inducible factor 1): inferred by curator [TRRUST]; PMID 22075993, 29087512
- ERBB2 (erb-b2 receptor tyrosine kinase 2): chromatin immunoprecipitation assay, inferred by curator [GTRD, ReMap, TRED, TRRUST]; PMID 7914192, 16632435, 29126285, 17168666, 15235125, 10655108 and 3 more
- ETS1 (ETS proto-oncogene 1, transcription factor): inferred by curator [FANTOM4_via_DoRothEA, TRED, TRRUST]; PMID 17202159, 29087512, 8247540, 20211142
- ETS2 (ETS proto-oncogene 2, transcription factor): chromatin immunoprecipitation assay, inferred by curator [GTRD, TRED]; PMID 27924024, 17202159
- F9 (coagulation factor IX): inferred by curator [TRED]; PMID 17202159
- FLI1 (Fli-1 proto-oncogene, ETS transcription factor): inferred by curator [TRED]; PMID 17202159
- FLII (FLII actin remodeling protein): chromatin immunoprecipitation assay, inferred by curator [GTRD, TRED]; PMID 27924024, 17202159
- FOS (Fos proto-oncogene, AP-1 transcription factor subunit): chromatin immunoprecipitation assay, inferred by curator [GTRD, TRED]; PMID 27924024, 17202159
- GALT (galactose-1-phosphate uridylyltransferase): chromatin immunoprecipitation assay, electrophoretic mobility shift assay, inferred by curator [HTRI, ReMap]; PMID 29126285, 15611127, 22900683
- GBA1 (glucosylceramidase beta 1): chromatin immunoprecipitation assay, inferred by curator [GTRD, TRRUST]; PMID 29087512, 27924024, 9272862
- GJB2 (gap junction protein beta 2): inferred by curator [TRED]; PMID 17202159
- GNRHR (gonadotropin releasing hormone receptor): inferred by curator [TRED]; PMID 17202159
- HFE (homeostatic iron regulator): inferred by curator [TRED]; PMID 17202159
- HPGD (15-hydroxyprostaglandin dehydrogenase): inferred by curator [TRED]; PMID 17202159
- HPSE (heparanase): inferred by curator [TRED]; PMID 17202159
- HTR2A (5-hydroxytryptamine receptor 2A): inferred by curator [TRED]; PMID 17202159
- IL13 (interleukin 13): inferred by curator [TRED]; PMID 17202159
- IL4 (interleukin 4): inferred by curator [TRED]; PMID 17202159
- KCNMA1 (potassium calcium-activated channel subfamily M alpha 1): inferred by curator [TRED]; PMID 17202159
- LOX (lysyl oxidase): chromatin immunoprecipitation assay, inferred by curator [GTRD, TRED]; PMID 27924024, 17202159
- LRP8 (LDL receptor related protein 8): inferred by curator [TRED]; PMID 17202159
- LYN (LYN proto-oncogene, Src family tyrosine kinase): inferred by curator [TRED]; PMID 17202159
- MADCAM1 (mucosal vascular addressin cell adhesion molecule 1): chromatin immunoprecipitation assay, inferred by curator [GTRD, ReMap, TRED]; PMID 29126285, 27924024, 17202159
- MEP1B (meprin A subunit beta): inferred by curator [TRED]; PMID 17202159
- MGAT5B (alpha-1,6-mannosylglycoprotein 6-beta-N-acetylglucosaminyltransferase B): inferred by curator [TRED]; PMID 17202159
- MMP1 (matrix metallopeptidase 1): chromatin immunoprecipitation assay, inferred by curator [GTRD, TRRUST]; PMID 27924024, 29087512, 9794472
- MMP12 (matrix metallopeptidase 12): inferred by curator [TRED]; PMID 17202159
- MMP13 (matrix metallopeptidase 13): inferred by curator [TRED]; PMID 17202159
- MMP14 (matrix metallopeptidase 14): chromatin immunoprecipitation assay, inferred by curator [ReMap, TRRUST]; PMID 29087512, 15756447, 29126285, 18425363
- MMP19 (matrix metallopeptidase 19): chromatin immunoprecipitation assay, inferred by curator [GTRD, ReMap, TRED]; PMID 29126285, 27924024, 17202159
- MMP2 (matrix metallopeptidase 2): inferred by curator [TRED, TRRUST]; PMID 10506168, 17202159, 29087512, 15317818
- MMP3 (matrix metallopeptidase 3): inferred by curator [TRED]; PMID 17202159
- MMP7 (matrix metallopeptidase 7): inferred by curator [TRED, TRRUST]; PMID 11158322, 17202159, 12851697, 29087512
- MMP9 (matrix metallopeptidase 9): inferred by curator [TRED]; PMID 17202159
- MUC4 (mucin 4, cell surface associated): chromatin immunoprecipitation assay, inferred by curator [GTRD, TRED, TRRUST]; PMID 17202159, 29087512, 27924024, 15461591
- MYB (MYB proto-oncogene, transcription factor): inferred by curator [TRED]; PMID 17202159
- NOS3 (nitric oxide synthase 3): inferred by curator [TRED]; PMID 17202159
- NR3C2 (nuclear receptor subfamily 3 group C member 2): chromatin immunoprecipitation assay, inferred by curator [GTRD, TRED]; PMID 27924024, 17202159
- NRG1 (neuregulin 1): inferred by curator [TRED]; PMID 17202159
- NRGN (neurogranin): inferred by curator [TRED]; PMID 17202159
- OAS2 (2'-5'-oligoadenylate synthetase 2): chromatin immunoprecipitation assay, inferred by curator [GTRD, TRED]; PMID 27924024, 17202159
- PCSK6 (proprotein convertase subtilisin/kexin type 6): inferred by curator [TRED]; PMID 17202159
- PLA2G4A (phospholipase A2 group IVA): inferred by curator [TRED]; PMID 17202159
- PLAUR (plasminogen activator, urokinase receptor): inferred by curator [TRED, TRRUST]; PMID 17202159, 29087512, 11234878
- PSG1 (pregnancy specific beta-1-glycoprotein 1): inferred by curator [TRED]; PMID 17202159
- PSG4 (pregnancy specific beta-1-glycoprotein 4): inferred by curator [TRED]; PMID 17202159
- PSG9 (pregnancy specific beta-1-glycoprotein 9): inferred by curator [TRED]; PMID 17202159
- PTGS2 (prostaglandin-endoperoxide synthase 2): inferred by curator [TRED, TRRUST]; PMID 11274170, 17202159, 29087512
- RAD51 (RAD51 recombinase): chromatin immunoprecipitation assay, inferred by curator [GTRD, TFactS_via_DoRothea]; PMID 22761861, 16398215, 27924024
- RNF31 (ring finger protein 31): chromatin immunoprecipitation assay, inferred by curator [ReMap, TRED]; PMID 29126285, 17202159
- SCNN1G (sodium channel epithelial 1 subunit gamma): chromatin immunoprecipitation assay, inferred by curator [ReMap, TRED]; PMID 29126285, 17202159
- SFTPD (surfactant protein D): inferred by curator [TRED]; PMID 17202159
- SHMT2 (serine hydroxymethyltransferase 2): chromatin immunoprecipitation assay, inferred by curator [GTRD, TRED]; PMID 27924024, 17202159
- SLC11A1 (solute carrier family 11 member 1): chromatin immunoprecipitation assay, inferred by curator [GTRD, TRED]; PMID 27924024, 17202159
- SLC6A6 (solute carrier family 6 member 6): chromatin immunoprecipitation assay, inferred by curator [GTRD, TRED]; PMID 27924024, 17202159
- SPP1 (secreted phosphoprotein 1): inferred by curator [TRED]; PMID 17202159
- SURF1 (SURF1 cytochrome c oxidase assembly factor): inferred by curator [TRED]; PMID 17202159
- SURF2 (surfeit 2): chromatin immunoprecipitation assay, inferred by curator [ReMap, TRED]; PMID 29126285, 17202159
- SYN2 (synapsin II): inferred by curator [TRED, TRRUST]; PMID 17202159, 29087512, 7592648
- TBXAS1 (thromboxane A synthase 1): inferred by curator [TRED]; PMID 17202159
- TERT (telomerase reverse transcriptase): inferred by curator [TRRUST]; PMID 14678994, 29087512
- TGFBR2 (transforming growth factor beta receptor 2): chromatin immunoprecipitation assay, inferred by curator [GTRD, ReMap, TRED, TRRUST]; PMID 29126285, 14976186, 27924024, 17202159, 29087512
- TIMP1 (TIMP metallopeptidase inhibitor 1): chromatin immunoprecipitation assay, inferred by curator [GTRD, ReMap, TRED]; PMID 29126285, 27924024, 17202159
- TIMP2 (TIMP metallopeptidase inhibitor 2): inferred by curator [TRED, TRRUST]; PMID 8810321, 17202159, 29087512
- TNF (tumor necrosis factor): inferred by curator [TRED, TRRUST]; PMID 17202159, 7896795, 29087512
- TXN (thioredoxin): chromatin immunoprecipitation assay, inferred by curator [GTRD, TRED]; PMID 27924024, 17202159
- USF1 (upstream transcription factor 1): chromatin immunoprecipitation assay, inferred by curator [GTRD, ReMap, TRED]; PMID 29126285, 27924024, 17202159
- VIM (vimentin): inferred by curator [TRED, TRRUST]; PMID 17202159, 8895512, 29087512
- WT1 (WT1 transcription factor): inferred by curator [FANTOM4_via_DoRothEA, TRED]; PMID 17202159, 14988020, 20211142
